Organism: Rattus norvegicus
Source: Rat Genome Database disease ontology annotations
Evidence codes: ISO sequence orthology

Genes annotated directly (1):
- Dsg3 (desmoglein 3): ISO from OMIM; ISO from ClinVar PMID:25741868

Disease: BLISTERING, ACANTHOLYTIC, OF ORAL AND LARYNGEAL MUCOSA
A disease characterized by suprabasal acantholytic blisters limited to the oral and laryngeal mucosa.
Identifier: DOID:9005119
Synonyms: ABOLM; acantholytic blistering of the oral and laryngeal mucosa
Parent terms: is a laryngeal disease; is a Oral Manifestations; is a Blister
